# SEKI

Organism: Homo sapiens
Source: Harmonizome dataset DepMap CRISPR Gene Dependency
Set type: cell line
Association: gene-cell line associations by sensitivity of cell line to gene knockdown
Measurement: relative cell proliferation

Melanoma cell line (Cancer Dependency Map)

Genes (344):
DMRT3, ADM2, CHSY1, LIF, RESP18, SELENOP, FAM131B, SLC39A1, SOX5, SGPP2, IFNA17, CAVIN2, CDC42EP3, CIMIP5, EBAG9, SIAH3, ZCCHC2, RBP1, HLA-F, ATP6V1E2, EPSTI1, VIM, PAQR9, H3-5, CTIF,
LYG1, SLC20A2, DCAF12L1, ATP6V0A4, CLEC4G, UBE2F, SLC5A1, ZNF24, FRAT1, DNMT3A, ARIH2, TTC31, TOM1, TRIM21, EDA, ITPRIP, TRIM54, KRT15, CRYGC, IFNA1, DUSP10, RAX, YBX3, H1-1, INSL3,
PTF1A, TTLL1, PODXL, CYTH2, PHF21B, EVX1, MEGF11, TSPO, HPS1, TMEM64, DMRT2, GAMT, GNG13, GDPGP1, PRAMEF4, CSNK2A1, SIGLEC5, FNDC3A, CHRNA4, CDA, TACR1, MAP2K1, VIL1, SLC28A1, SH3YL1,
INHA, ADGRG4, PPP6R2, TMTC1, PLSCR5, RAB40A, DRD4, PSKH2, BAIAP2L2, DRD5, NPPA, PIAS3, THEMIS2, TMEM223, MCEE, CR1L, GRK7, BRAF, PDLIM2, KRTAP15-1, CLEC2A, RCAN1, VXN, GPRC5C, ATP2A3,
WWC1, CD1D, RXRG, GYG1, OR9A4, SLC25A2, PGM5, AANAT, EPHX3, TAS2R7, KLF7, HRG, CLCN4, KLF14, PLEKHA7, KLHDC8A, SLC68A1, FRMD1, AKNA, PDGFRL, PKP2, MDC1, FAM117A, P2RY11, GDF3,
CFB, SOX30, LCE2D, PSG6, SCN1B, AXIN1, FBN1, OR5L2, SOX10, PPM1K, MAGEC3, KHSRP, AGBL3, DERA, KCNAB2, STRA8, RTKN, MIIP, CEP120, SLC22A11, MYADM, FLACC1, HADHA, KRT23, CHST1,
MSL3, CD276, CARF, CCDC142, SSTR2, EVI5L, FAM91A1, KRT86, GPR55, TSSC4, SIX1, MZB1, PCDHGB2, GNB3, ESPN, ADIPOQ, MCM8, PRR30, YIF1B, ADD1, AHR, OR2L5, MPPED1, BEND7, RPH3AL,
TM6SF1, COL7A1, SLC4A1, EOLA2, CORO2B, CDH12, ANKRD44, FAH, MATN1, SLK, OR13C3, C5orf34, TPM2, RBIS, HIVEP3, CMKLR1, SYT11, ZDHHC19, ASAH2, CSPG4, FAM221A, ACTL9, BMPR1B, TRIM40, OR51B5,
SCNN1D, SCG2, GBP1, ZFP30, AMBP, EVA1A, RALGAPA1, MCTS1, SH3PXD2A, MLC1, MFRP, EPHA8, PLA2G5, TNFRSF1B, CIMAP1C, RBBP8NL, KRTAP5-9, SLC5A5, PSMF1, OR8H3, SNX21, KRT18, HTR2A, SH3RF2, ACOT12,
ARNT2, RFPL3, MAGEA12, PPP1R1A, LYPD2, CRYGD, KCNIP2, SLX9, PHOSPHO1, TNIP3, DHRS3, GPBAR1, PLD2, NMUR2, ZNF71, CIRSR, DMKN, ZNF3, SERPINE2, XYLT1, PCDHA7, FOXB1, OR10H1, BEND4, TFE3,
CSAD, ZNF862, UGDH, MDM4, LKAAEAR1, PEF1, ROM1, ITSN1, FMN2, OR5M8, PCK1, NET1, ALG10B, ACTRT2, H2BW1, WIPI1, PEAR1, OR4D5, MCF2L2, IGFBP7, TXNDC5, SPATS2, LORICRIN, STIP1, CD5L,
TMEM235, ATP1B1, ACAN, APBA1, DENND11, BICD1, CALML3, CYP1A2, SPICE1, MAF1, PKDREJ, GOLGA6D, C1QTNF9, HMGN1, UGT2B7, CMTM2, N4BP2L1, ZKSCAN3, IFITM2, BHLHE41, KRTAP13-4, CHPF, OR5K3, UNG, PTX4,
IBSP, AOC3, ANAPC7, TMEM127, OPRK1, HOXC12, HECW2, CCDC121, FAM124B, REG1A, OLIG3, PAX2, PRDM14, UCKL1, CABP2, MUC4, XCL2, CCL25, TCEAL5, OR9A2, PRAMEF20, CNOT12, ETFBKMT, ZBTB3, ATAD3A,
KCNN2, OR5K4, IGFBP5, AMER2, SLC16A3, SNX30, ERICH5, B3GNT3, APOLD1, NXN, PSG8, CD82, CD37, MOGAT1, SYT10, IFNA21, RAC3, FCN2, GTPBP1

Link: https://depmap.org/portal/cell_line/ACH-001645
